positive regulation of tumor necrosis factor production
Mus musculus, miEAA, miRPathDB GO Biological process mature

microRNAs (6):
mmu-miR-148a-3p mmu-miR-148b-3p mmu-miR-152-3p mmu-miR-1960 mmu-miR-378a-3p mmu-miR-509-5p
